ZNF175 (zinc finger protein 175)
Homo sapiens, ChEA3 tissue library, breast

Content: genes co-expressed with the factor in samples of this tissue

Co-expressed genes (300):
PAG1, KLHL6, CCDC28A-AS1, FAM151B, TRAPPC2B, KCNT1, PABPC1P8, RD3, ZNF45, ADGRE5, RGSL1, RP4-591B8.3, SFTPC, RP11-392A14.9, IFNA21, DRD5P2, CFL1P2, DNM1P46, IL2RG, SEMA6D, EFHB, RP11-1217F2.22, RNF5P1, NCAPD2P1, RP11-989E6.11,
AC002429.5, ZNF835, MARCHF3, RP11-1217F2.19, ADAMTS16, MPP4, IGKV2-23, AC006987.6, OR51G1, PABPC1P13, RPA2P3, CTD-2272G21.2, RP11-30P6.1, RP11-466F5.4, ENPP7P14, AC152010.1, EFCAB8, SPA17P1, CHRNB1, GLULP3, RP11-389O22.5, RPL7L1P12, RP11-635O16.1, YR211F11.2, AL590762.11,
RP11-365H23.1, SMARCE1P4, MKNK2P1, RP11-293G6__B.8, MESTP2, COLEC11, B3GNT2P1, OR3D1P, RPL36AP35, RP11-15E1.6, GPR156, CXorf65, TUBB4BP4, RP11-56P9.5, RPS26P35, CNN2P2, MEMO1P4, HSPE1P19, RP11-113C12.2, OR5M5P, RP4-633H17.2, OR51M1, GM2AP1, TBXA2R, RP11-776A13.4,
RPL7L1P9, HOXA13, RP11-956A19.1, ZNF626, RP1-241P17.7, BOD1L2, CCDC102A, POTEA, RP11-388G3.1, OR12D3, IGHV1OR16-3, ARSK, IGHV1-12, GSDME, TAAR9, CDH22, ACKR2, KRTAP13-4, IGKV1-22, CTD-2553L13.7, RP11-44F14.4, RP11-1109M24.12, RPL35AP21, SETD6P1, RP11-170L3.5,
CTD-2302A16.2, CHEK2P5, MAP1LC3P, KIR2DS5, RPS5P7, FAM90A21P, ZNF611, RP11-399L7.3, IGKV2D-23, RP11-468N14.5, KRTAP2-5P, NPS, RPP40P1, MED28P5, RP1-281E18.1, RPS21P8, RP11-266I3.8, ZNF225, REXO1L4P, OR4A5, FAM90A7, AC009237.5, PYDC2, IGLV7-35, ZNF826P,
HMGN2P39, GU182357.6, RP11-157L3.11, RP11-324J13.1, RP11-707M1.7, TERB2, RPS27P12, RP11-822E23.6, RP11-738O11.13, METTL15P3, RP11-72M10.7, PABPC1P12, OR8U3, RP5-945F2.1, DEFB113, RP11-502M1.1, ARL2BPP6, CPLX3, OSBPL9P1, PCDH8P1, CEACAM22P, RP11-32P22.1, RP11-1053O12.1, SPMIP7, CELA2B,
CTSLP1, RP11-472G23.3, HMGB3P14, GALNT9, OR9S24P, RP4-785G19.2, RP11-96J19.1, RPSAP10, CCNYL3, IGKV1D-22, RP11-210H10__A.1, GFRA2, GOLGA2P11, TMEM100, NKX6-2, HOXA11, RP11-216P16.7, RP11-1007J8.1, MTCO3P10, CCRL2, EIF2S2P2, SPACA9, CYP46A4P, EGLN3P1, KLHL26,
MOBP, PDLIM1P2, S100A5, RP4-777G9.1, XTBD1P1, AC006987.5, KB-288A10.17, TEX36, RP11-361A21.3, TSPAN10, OR4K6P, AP1S2P1, GRIA3, AP000351.3, AC090774.2, IMPDH1P6, RP11-107C10.1, YBX2P1, AC004987.9, HSD17B11, RP11-94P14.1, LINC00328-2P, NPIPB1P, RP11-197O8.1, BNIP3P36,
RP11-493E3.1, CA13, NR4A3, NLRP12, LRIT1, AC007312.3, CASQ1, PDLIM1P3, OR5AM1P, DPYD, CNN2P3, RP11-158D2.1, RP11-496I2.4, RP11-754I20.1, RP11-153I24.5, CFAP77, LRRC37A9P, SNX25, ZFP82, MTND5P6, GPR55, GPRASP3P1, SPTA1, STARD6, RBM7,
ZP3RP, SYN1, KIR2DS1, RP11-1217F2.21, NQO2, RPS4XP12, TIAM2, PRDM5, KLF2P2, GOLGA8J, DNM1P51, AC004754.3, DNAJC5B, AC002366.3, TBX21, COQ10A, ILDR2, MAP1LC3C, NPIPB8, SGTB, SPAG16, PCARE, RP11-722G7.1, RP11-468N14.1, SSX13P,
ADGRG2, PIK3C3, ZSCAN5A, RP11-735A19.3, FOXO4, IFT56, SIGLEC10, ARIH2OS, GRIK2, STAMBPL1, ASB18, CCDC150, SLC10A6, PCNX4, RP11-52B19.10, SPTLC1P4, CEP19, PSTK, MTND4P4, RP11-693N9.2, DRC5, RP11-626K17.5, LHCGR, CEP112, WASHC2EP,
TPT1P9, TSPYL6, FTLP2, FUT7, RAX2, BORCS8P1, ZNF345, RP5-1050K3.3, TRPV3, UBL4B, AC128677.3, DNAH2, KARS1P2, RP11-81A1.8, SLITRK3, CRLF3, RP11-310H4.6, RP11-501C14.9, EVI5, CDH7, ALOX12P2, SAMD7, ABCD4, GTF2IP12, HLA-A
